apical junction assembly
Canis lupus familiaris, Gene Ontology annotations

The formation of an apical junction, a functional unit located near the cell apex at the points of contact between epithelial cells composed of the tight junction, the zonula adherens junction and the desmosomes, by the aggregation, arrangement and bonding together of its constituents.

Identifier: GO:0043297
Synonyms: apical junction complex assembly
Parent terms: is a cell-cell junction assembly
Child terms with annotated genes: bicellular tight junction assembly (17)
Aspect: biological process
Evidence codes: IBA biological aspect of ancestor; IEA electronic annotation; ISS sequence or structural similarity

Genes annotated directly (2):
- CLDN19 (claudin 19): involved in, IBA
- RHOA (ras homolog family member A): involved in, ISS

Genes annotated directly: involved in, IEA (4):
WDR1 FBF1 RHOC VCL

Further genes annotated to more specific terms (17):
CDH5 CLDN1 CLDN3 CLDN6 CLDN9 CTNNB1 DLG1 ECT2 ESAM MARVELD2 OCEL1 OCLN PECAM1 POF1B RAB13 TBCD TJP1
